Human pegivirus 2 putative E1 peptide
Homo sapiens, Enrichr library Virus-Host PPI P-HIPSTer 2020

Set type: human proteins that interact, or are predicted to interact, with a virus or viral protein
Resource: http://phipster.org/

Genes (31):
- ARHGEF11 (Rho guanine nucleotide exchange factor 11)
- ARHGEF4 (Rho guanine nucleotide exchange factor 4)
- ATM (ATM serine/threonine kinase)
- B2M (beta-2-microglobulin)
- BAG3 (BAG cochaperone 3)
- CD8A (CD8 subunit alpha)
- DAAM1 (dishevelled associated activator of morphogenesis 1)
- DIAPH1 (diaphanous related formin 1)
- EGFR (epidermal growth factor receptor)
- ENAH (ENAH actin regulator)
- ESR1 (estrogen receptor 1)
- EVL (Enah/Vasp-like)
- EZR (ezrin)
- FASLG (Fas ligand)
- FMNL1 (formin like 1)
- FN1 (fibronectin 1)
- GRB2 (growth factor receptor bound protein 2)
- HSPA4 (heat shock protein family A (Hsp70) member 4)
- MEX3C (mex-3 RNA binding family member C)
- MSN (moesin)
- PDE4D (phosphodiesterase 4D)
- PFAS (phosphoribosylformylglycinamidine synthase)
- SRC (SRC proto-oncogene, non-receptor tyrosine kinase)
- SRPK2 (SRSF protein kinase 2)
- STAT1 (signal transducer and activator of transcription 1)
- STAT3 (signal transducer and activator of transcription 3)
- TUBB (tubulin beta class I)
- VARS1 (valyl-tRNA synthetase 1)
- VCAM1 (vascular cell adhesion molecule 1)
- WASF1 (WASP family member 1)
- YLPM1 (YLP motif containing 1)
